GO term: nuclear receptor activity
Species: Xenopus tropicalis
Database: Gene Ontology annotations
Description: A DNA-binding transcription factor activity regulated by binding to a ligand that modulates the transcription of specific gene sets transcribed by RNA polymerase II. Nuclear receptor ligands are usually lipid-based (such as a steroid hormone) and the binding of the ligand to its receptor often occurs in the cytosol, which leads to its translocation to the nucleus.
Identifier: GO:0004879
Synonyms: ligand-activated sequence-specific DNA binding RNA polymerase II transcription factor activity; RNA polymerase II transcription factor activity, ligand-activated sequence-specific DNA binding
Parent terms: is a DNA-binding transcription factor activity, RNA polymerase II-specific; is a signaling receptor activity; is a ligand-modulated transcription factor activity
Child terms with annotated genes: nuclear steroid receptor activity (17); bile acid nuclear receptor activity (1)
Aspect: molecular function
Evidence codes: IBA biological aspect of ancestor; IEA electronic annotation

Genes annotated directly: enables, IEA (8):
- nr4a1 (nuclear receptor subfamily 4 group A member 1)
- nr4a2 (nuclear receptor subfamily 4 group A member 2)
- nr4a3 (nuclear receptor subfamily 4 group A member 3)
- nr5a1 (nuclear receptor subfamily 5 group A member 1)
- nr5a2 (nuclear receptor subfamily 5 group A member 2)
- rara (retinoic acid receptor alpha)
- rarb (retinoic acid receptor beta)
- rarg (retinoic acid receptor gamma)

Genes annotated directly: enables, IEA; IBA (18):
pparg, rora, rorb, nr1h4, rorc, thra, nr1h5, thrb, vdr, nr1i2, ar, esr2, ppard, ppara, rorb.2, nr2e3, nr1d2, nr1h2

Genes annotated directly: enables, IBA (27):
- ahr (aryl hydrocarbon receptor)
- ahrr (aryl-hydrocarbon receptor repressor)
- cep170 (centrosomal protein 170kDa)
- esr1 (estrogen receptor 1)
- esrra (estrogen related receptor alpha)
- esrrb (estrogen related receptor beta)
- esrrg (estrogen related receptor gamma)
- esrrgr (estrogen-related receptor gamma-related)
- hnf4a (hepatocyte nuclear factor 4 alpha)
- hnf4b (hepatocyte nuclear factor 4, beta)
- hnf4g (hepatocyte nuclear factor 4 gamma)
- nr1d1 (nuclear receptor subfamily 1 group D member 1)
- nr1i3 (nuclear receptor subfamily 1 group I member 3)
- nr2c1 (nuclear receptor subfamily 2 group C member 1)
- nr2c2 (nuclear receptor subfamily 2 group C member 2)
- nr2e1 (nuclear receptor subfamily 2 group E member 1)
- nr2f1 (nuclear receptor subfamily 2 group F member 1)
- nr2f2 (nuclear receptor subfamily 2 group F member 2)
- nr2f5 (nuclear receptor subfamily 2, group F, member 5)
- nr2f6 (nuclear receptor subfamily 2 group F member 6)
- nr3c1 (nuclear receptor subfamily 3 group C member 1)
- nr3c2 (nuclear receptor subfamily 3 group C member 2)
- nr6a1 (nuclear receptor subfamily 6 group A member 1)
- pgr (progesterone receptor)
- rxra (retinoid X receptor alpha)
- rxrb (retinoid X receptor beta)
- rxrg (retinoid X receptor gamma)

Further genes annotated to more specific terms (2):
gper1, paqr8
